Organism: Homo sapiens
Source: Enrichr library Enrichr Users Contributed Lists 2020
Set type: gene lists contributed by users
Resource: https://maayanlab.cloud/Enrichr

Genes (186):
ANXA3, AP1S2, ARGLU1, ASNSD1, ATP6V1G1, BIRC2, BIRC3, BNIP2, BNIP3L, BOLA2, BOLA2B, BTAF1, CAMP, CAPZA2, CBFB, CD24, CD36, CD3D, CD48, CD52, CGGBP1, CHMP5, CLDND1, CLEC12A, CLK1,
CLNS1A, CMPK1, CNIH4, COMMD3, COX6C, COX7A2, COX7A2L, COX7A2P2, COX7C, COXFA4, CRBN, DBI, DEFA5, DEK, DPM1, DPY30, EEF1B2, EFR3A, ERH, FAU, FOXN2, GAPT, GLRX, GMFB, GNG10,
GPR65, GZMA, HIGD1A, HINT1, ITM2A, KLHDC2, KRCC1, LCN2, LEMD3, LRRN3, LSM1, LSM5, MATR3, MBNL1, MRPL3, MRPS21, NDUFB2, NDUFB3, NDUFB7, NDUFS5, NOP58, NSA2, NSMCE4A, OCIAD2, ORMDL1,
OSBPL8, OSTC, PARK7, PCMTD1, PCNP, PFDN5, PIGY, PLEKHA1, PNRC2, POLE4, PPA1, PPA2, PPIL3, PPP1CB, PRICKLE4, PSMA3, PSMA4, PSMA6, RBX1, RDH14, RGS18, RNASE2, RNASE3, RNF7, ROMO1,
RPL11, RPL13, RPL13A, RPL17, RPL21, RPL23, RPL24, RPL26, RPL26L1, RPL27, RPL3, RPL30, RPL31, RPL35A, RPL39, RPL5, RPL6, RPL7, RPL9, RPLP0, RPLP0P6, RPS10, RPS14, RPS15A, RPS17,
RPS18, RPS24, RPS27, RPS27A, RPS29, RPS3A, RPS6, RPS9, RPSA, RPSA2, RWDD1, S100A8, SEC11C, SLC35A1, SLC38A2, SLC44A1, SNHG5, SNHG6, SNRPD2, SNRPF, SNRPG, SNRPGP15, SP3, SRP14, SRP9,
SS18L2, STAG2, TBCA, TFRC, THUMPD1, TMCO1, TMED5, TMED7, TMED7-TICAM2, TMEM123, TMEM126B, TMEM14B, TMEM14C, TMEM14DP, TMEM14EP, TMX1, TOMM6, TOMM7, TPT1, TPT1P8, TXN, TXNDC17, UBE2N, UBE2NL, UBE2Q2,
UBL3, UBL5, UQCRH, UQCRHL, UQCRQ, VBP1, VPS29, VPS36, ZBED5, ZNHIT3, ZRANB2

Gene set: Gap probes that are at least 10 percent up per log fc
